Phenotype: mitochondrial content variant
Species: Caenorhabditis elegans
Database: WormBase phenotype annotations
Description: Animals exhibit variations in the overall amount of mitochondria present in the animal, as determined by, for example, Mitotracker staining.
Identifier: WBPhenotype:0002266
Parent terms: is a organelle organization biogenesis variant
Child terms with annotated genes: mitochondrial content increased (14); mitochondrial content decreased (5)

Genes whose perturbation gives this phenotype (1):
- acy-3 (adenylate cyclase): (RNAi) WBPaper00048623

Further genes annotated to more specific terms (17):
phb-2, akt-1, sgk-1, gsr-1, mec-12, dve-1, gei-8, atg-18, jnk-1, aak-2, unc-51, rict-1, wrn-1, rgs-2, daf-2, utp-20, phb-1
